Organism: Sus scrofa
Source: Gene Ontology annotations
Aspect: biological process
Evidence codes: IBA biological aspect of ancestor; IEA electronic annotation

Genes annotated directly (3):
- MARCHF1 (membrane associated ring-CH-type finger 1): involved in, IBA
- MARCHF8 (membrane associated ring-CH-type finger 8): involved in, IBA
- AP3B1 (adaptor related protein complex 3 subunit beta 1): involved in, IEA

Further genes annotated to more specific terms (10):
- P15981
- SLA-DMA (swine leukocyte antigen complex, class II, DM alpha)
- HLA-DOB
- P15983
- PIKFYVE (phosphoinositide kinase, FYVE-type zinc finger containing)
- CTSS (cathepsin S)
- SLA-DQB1 (swine leukocyte antigen complex, class II, DQ beta 1)
- B2M (beta-2-microglobulin)
- SLA-DMB (swine leukocyte antigen complex, class II, DM beta)
- P15980

GO term: antigen processing and presentation of peptide antigen via MHC class II
The process in which an antigen-presenting cell expresses a peptide antigen on its cell surface in association with an MHC class II protein complex. The peptide antigen is typically, but not always, processed from a whole protein.
Identifier: GO:0002495
Synonyms: peptide antigen processing and presentation via MHC class II
Parent terms: is a antigen processing and presentation of peptide or polysaccharide antigen via MHC class II; is a antigen processing and presentation of peptide antigen
Child terms with annotated genes: peptide antigen assembly with MHC class II protein complex (8); antigen processing and presentation of exogenous peptide antigen via MHC class II (9)
